Organism: Homo sapiens
Source: Harmonizome dataset GeneRIF Biological Term Annotations
Set type: biological term
Association: gene-biological term associations from literature-supported statements describing functions of genes
Measurement: association by literature curation

Genes (16):
CDC14A TLR3 IKBKG BRAP UBD UBE2E1 TRAF6 NEDD4 USP28 RNF168 TLR4 UBE2N ATXN3 SNCA RNF8 UBE2V2

Gene set: lys63
